Relations of Homo sapiens TJP3 in curated interaction databases, through Pathway Commons

TJP3 interacts with AHCY (IntAct) [PMID 28877994]; CFTR (IntAct/BioGRID) [PMID 17110338]; CLDN1 (BioGRID/HPRD) [PMID 10601346]; CSNK2B (BioGRID) [PMID 33961781]; CTTN (IntAct) [PMID 28877994]; FASLG (IntAct/BioGRID) [PMID 19807924]; GJC1 (HPRD) [PMID 11557048]; KCNE3 (BioGRID) [PMID 33961781]; MAGIX (BioGRID) [PMID 33961781]; MAPT (IntAct) [PMID 35063084]; NAPA (IntAct) [PMID 28877994]; NAPG (IntAct) [PMID 28877994]; OCLN (HPRD) [PMID 9531559]; PATJ (IntAct/BioGRID/HPRD) [PMID 12021270]; PHGDH (IntAct) [PMID 28877994]; PLEKHA7 (IntAct) [PMID 28877994]; RNF138 (BioGRID) [PMID 27684187]; RNF6 (BioGRID) [PMID 27684187]; RPN1 (IntAct) [PMID 28877994]; RPRD1B (IntAct) [PMID 28877994]; RPSA (IntAct) [PMID 28877994]; RRBP1 (IntAct) [PMID 28877994]; RSPRY1 (IntAct) [PMID 28877994]; SAFB (IntAct) [PMID 28877994]; SDC4 (IntAct) [PMID 28877994].
TJP3 interacts with SEC13 (IntAct) [PMID 28877994]; SEC23A (IntAct) [PMID 28877994]; SEC23B (IntAct) [PMID 28877994]; SEC24C (IntAct) [PMID 28877994]; SEH1L (IntAct) [PMID 28877994]; SEMA7A (IntAct) [PMID 28877994]; SEPHS1 (IntAct) [PMID 28877994]; SEPTIN2 (IntAct) [PMID 28877994]; SEPTIN7 (IntAct) [PMID 28877994]; SERPINH1 (IntAct) [PMID 28877994]; SET (IntAct) [PMID 28877994]; SETD1A (IntAct) [PMID 28877994]; SF1 (IntAct) [PMID 28877994]; SFPQ (IntAct) [PMID 28877994]; SGF29 (IntAct) [PMID 28877994]; SGTA (IntAct) [PMID 28877994]; SH3GL1 (IntAct) [PMID 28877994]; SH3KBP1 (IntAct) [PMID 28877994]; SHKBP1 (IntAct) [PMID 28877994]; SIPA1L3 (IntAct) [PMID 28877994]; SLBP (IntAct) [PMID 28877994]; SMN1 (IntAct) [PMID 28877994]; SMN2 (IntAct) [PMID 28877994]; SMTN (IntAct) [PMID 28877994]; SNRNP70 (IntAct) [PMID 28877994].
TJP3 interacts with SNW1 (IntAct) [PMID 28877994]; SNX9 (IntAct) [PMID 28877994]; SORBS1 (IntAct) [PMID 28877994]; SORBS2 (IntAct) [PMID 28877994]; SPINT1 (IntAct) [PMID 28877994]; SPTAN1 (IntAct) [PMID 28877994]; SPTBN1 (IntAct) [PMID 28877994]; SQSTM1 (IntAct) [PMID 28877994]; SRC (IntAct) [PMID 28877994]; SRRM2 (IntAct) [PMID 28877994]; SRRT (IntAct) [PMID 28877994]; SSR1 (IntAct) [PMID 28877994]; STOML2 (IntAct) [PMID 28877994]; STON2 (IntAct) [PMID 28877994]; TJP1 (BioGRID/HPRD) [PMID 9531559, 10575001]; TOP3B (BioGRID) [PMID 35748872]; XPO1 (BioGRID) [PMID 26673895].